Organism: Mus musculus
Source: Enrichr library MGI Mammalian Phenotype 2017
Set type: genes associated with a phenotype

Genes (11):
- Men1 (multiple endocrine neoplasia 1)
- Cdkn2c (cyclin dependent kinase inhibitor 2C)
- Brip1 (BRCA1 interacting protein C-terminal helicase 1)
- Aip (aryl-hydrocarbon receptor-interacting protein)
- Pomc (pro-opiomelanocortin-alpha)
- Prdm2 (PR domain containing 2, with ZNF domain)
- Thrb (thyroid hormone receptor beta)
- Rb1 (RB transcriptional corepressor 1)
- Prl (prolactin)
- Rint1 (RAD50 interactor 1)
- Drd2 (dopamine receptor D2)

Gene list: MP:0002041 increased pituitary adenoma incidence
